# coarctation of the aorta

Organism: Rattus norvegicus
Source: Rat Genome Database disease ontology annotations
Evidence codes: IEP expression pattern; ISO sequence orthology

A congenital heart disease that is characterized by the luminal narrowing of the thoracic aortic arch, typically located just beyond the left subclavian artery. This narrowing creates an obstruction that can lead to significant cardiovascular complications, including systemic hypertension, left ventricular hypertrophy, and eventually heart failure.

Genes annotated directly (26):
- Chd7 (chromodomain helicase DNA binding protein 7): ISO from ClinVar PMID:16400610
- Spop (speckle type BTB/POZ protein): ISO from ClinVar PMID:25741868
- Nipbl (NIPBL, cohesin loading factor): ISO from ClinVar PMID:25741868
- Ptpn11 (protein tyrosine phosphatase, non-receptor type 11): ISO from ClinVar PMID:11992261
- Ep300 (EP300 lysine acetyltransferase): ISO from ClinVar PMID:25741868
- Pgm1 (phosphoglucomutase 1): ISO from ClinVar PMID:19625727
- Kmt2d (lysine methyltransferase 2D): ISO from ClinVar PMID:18414213
- Acadvl (acyl-CoA dehydrogenase, very long chain): ISO from ClinVar PMID:17999356
- Mthfr (methylenetetrahydrofolate reductase): ISO PMID:19764075
- Eln (elastin): ISO from ClinVar PMID:28492532
- Zfp148 (zinc finger protein 148): ISO from ClinVar PMID:25741868
- Rnf213 (ring finger protein 213): ISO from ClinVar PMID:28492532
- Ets1 (ETS proto-oncogene 1, transcription factor): ISO from ClinVar PMID:25741868
- Smad6 (SMAD family member 6): ISO from ClinVar PMID:25741868
- Ace (angiotensin I converting enzyme): IEP PMID:18419956
- Agt (angiotensinogen): treatment, ISO PMID:21450583
- Dyrk1a (dual specificity tyrosine phosphorylation regulated kinase 1A): ISO from ClinVar PMID:25741868
- Eef1a2 (eukaryotic translation elongation factor 1 alpha 2): ISO from ClinVar PMID:25741868
- Jag1 (jagged canonical Notch ligand 1): ISO from ClinVar PMID:10220506
- Nf1 (neurofibromin 1): ISO from ClinVar PMID:17576681
- Arsl (arylsulfatase L): ISO from ClinVar PMID:12567415
- Gata6 (GATA binding protein 6): ISO from ClinVar PMID:29483232
- Obsl1 (obscurin like cytoskeletal adaptor 1): ISO from ClinVar PMID:25741868
- Alx4 (ALX homeobox 4): ISO from ClinVar PMID:19692347
- Stat3 (signal transducer and activator of transcription 3): ISO from ClinVar PMID:25741868
- Kynu (kynureninase): ISO from ClinVar PMID:25741868

Genes annotated directly: ISO from ClinVar (6):
Unc13a, Hecw2, Myo15a, Nsd1, Notch1, Myh6

Further genes annotated to more specific terms (1):
Braf

Identifier: DOID:0051054
Synonyms: Aorta Coarctation; Aorta Dominant Coarctation; Aortic Coarctation; Aortic Coarctations; Coarctation of Aorta; Coarctation of Aorta Dominant
Parent terms: is a congenital heart disease
Child terms with annotated genes: PHACE Association (1)
